Set: Homeobox domain
Organism: Caenorhabditis elegans
Source: WormEnrichr library InterPro Domains 2019
Set type: genes whose proteins contain a domain or belong to a family

Genes (49):
- ceh-1 (Homeobox protein ceh-1)
- ceh-10 (Homeobox protein ceh-10)
- ceh-12 (Homeobox domain-containing protein;Homeobox protein ceh-12)
- ceh-13 (Homeobox protein ceh-13)
- ceh-14 (LIM/homeobox protein ceh-14)
- ceh-16 (Homeobox protein engrailed-like ceh-16)
- ceh-18 (Homeobox protein ceh-18;POU domain protein)
- ceh-19 (Homeobox protein ceh-19)
- ceh-2 (Homeobox protein ceh-2)
- ceh-20 (Homeobox protein ceh-20)
- ceh-21 (Homeobox protein ceh-21)
- ceh-22 (Homeobox domain-containing protein;Homeobox protein ceh-22)
- ceh-23 (Homeobox protein ceh-23)
- ceh-24 (Homeobox protein ceh-24)
- ceh-30 (Homeobox protein ceh-30)
- ceh-31 (Homeobox protein ceh-31)
- ceh-32 (Homeobox protein ceh-32)
- ceh-33 (Homeobox protein ceh-33)
- ceh-34 (Homeobox protein ceh-34)
- ceh-36 (Homeobox protein ceh-36)
- ceh-37 (Homeobox domain-containing protein;Homeobox protein ceh-37)
- ceh-38 (Homeobox protein ceh-38;One cut domain family member)
- ceh-39 (Homeobox protein ceh-39)
- ceh-40 (Homeobox protein ceh-40)
- ceh-43 (Homeobox domain-containing protein;Homeobox protein ceh-43)
- ceh-44 (Homeobox protein cut-like ceh-44)
- ceh-5 (Homeobox protein ceh-5)
- ceh-6 (Homeobox protein ceh-6)
- ceh-62 (Homeobox protein ceh-62)
- ceh-7 (Homeobox protein ceh-7)
- ceh-8 (Homeobox domain-containing protein;Homeobox protein ceh-8)
- ceh-9 (Homeobox protein ceh-9)
- dsc-1 (Homeobox protein dsc-1)
- egl-5 (Homeobox protein egl-5)
- irx-1 (Putative iroquois-class homeodomain protein irx-1)
- lin-11 (Protein lin-11)
- lin-39 (Homeobox protein lin-39)
- mab-5 (Homeobox protein mab-5)
- mec-3 (Mechanosensory protein 3)
- pal-1 (Homeobox protein pal-1)
- ttx-3 (LIM/homeobox protein ttx-3)
- unc-30 (Homeobox domain-containing protein;Homeobox protein unc-30)
- unc-39 (Homeobox protein unc-39)
- unc-4 (Homeobox protein unc-4)
- unc-62 (Homeobox protein unc-62)
- unc-86 (Transcription factor unc-86)
- vab-15 (Homeobox protein vab-15)
- vab-7 (Homeobox protein vab-7)
- zag-1 (Zinc finger E-box-binding homeobox protein zag-1)
